AFF1 (Homo sapiens): relations recorded in curated interaction databases

AFF1 interacts with AFF4 (IntAct/BioGRID) [PMID 20153263, 21729782, 35831314]; ARFIP1 (IntAct/BioGRID) [PMID 32296183]; ATG9A (BioGRID) [PMID 34369648]; BRD4 (BioGRID) [PMID 21030982, 24367103]; CAMKV (IntAct/BioGRID) [PMID 28514442, 33961781]; CARM1 (BioGRID) [PMID 21030982]; CCAR2 (BioGRID) [PMID 32152128]; CCNT1 (IntAct/BioGRID) [PMID 19956800, 20153263, 21030982, 24367103, 27684187]; CDK9 (IntAct/BioGRID) [PMID 20153263, 21030982, 21729782, 23455922, 23602568, 24367103 and 7 more]; DDX6 (BioGRID) [PMID 21030982]; DOT1L (BioGRID) [PMID 21030982]; DYRK1A (BioGRID) [PMID 31024071]; EAF1 (IntAct/BioGRID) [PMID 21729782, 26186194, 28514442, 33961781, 35831314]; ELL (BioGRID) [PMID 35831314, 36036574]; ELL2 (IntAct/BioGRID) [PMID 21729782, 24367103, 26496610]; ELL3 (IntAct/BioGRID) [PMID 26186194, 28514442, 33961781]; ELP2 (BioGRID) [PMID 35831314]; ELP4 (BioGRID) [PMID 35831314]; EPB41L1 (BioGRID) [PMID 33961781]; EPB41L3 (BioGRID) [PMID 33961781]; ESR2 (BioGRID) [PMID 29509190]; FGF12 (BioGRID) [PMID 33961781]; H3-4 (BioGRID) [PMID 21030982]; HDAC1 (IntAct/BioGRID) [PMID 26496610]; HEXIM1 (BioGRID) [PMID 21030982, 24367103].
AFF1 interacts with HNRNPL (BioGRID) [PMID 28611215]; KIF20A (BioGRID) [PMID 31586073]; KMT2A (IntAct/BioGRID) [PMID 20153263, 21030982]; LARP7 (BioGRID) [PMID 24367103]; MED26 (IntAct/BioGRID) [PMID 21729782]; MFAP1 (BioGRID) [PMID 35831314]; MLLT1 (BIND/IntAct/BioGRID/HPRD) [PMID 15856011, 19956800, 20153263, 20431927, 21030982, 24367103 and 3 more]; MLLT10 (BioGRID) [PMID 21030982]; MLLT3 (IntAct/DIP/BioGRID/HPRD) [PMID 14603337, 20431927, 20854876, 21030982, 21729782, 21896721 and 1 more]; MRPL12 (IntAct/BioGRID) [PMID 30021884]; MRPL16 (BioGRID) [PMID 35831314]; MYH7 (IntAct/BioGRID) [PMID 26496610]; NPM1 (BioGRID) [PMID 21030982]; NSD1 (BioGRID) [PMID 21030982]; NT5E (BioGRID) [PMID 19956800]; PCSK1 (BioGRID) [PMID 21030982]; PIP4K2A (IntAct/BioGRID) [PMID 28514442, 33961781]; PLCD3 (BioGRID) [PMID 33961781]; POLR2A (BioGRID) [PMID 21030982]; RARA (BioGRID) [PMID 21030982]; RELA (BioGRID) [PMID 21030982]; SASH1 (BioGRID) [PMID 30480076]; SIAH1 (BioGRID/HPRD) [PMID 15221006]; SIAH2 (BioGRID/HPRD) [PMID 15221006]; SLC16A6 (IntAct/BioGRID) [PMID 26496610].
AFF1 interacts with SMAD9 (BIND/IntAct/BioGRID/HPRD) [PMID 15231748]; TRIM25 (BioGRID) [PMID 29117863]; UBE2O (BioGRID) [PMID 35831314]; VDR (BioGRID) [PMID 26329759]; VIRMA (BioGRID) [PMID 29507755]; ZNF526 (IntAct/BioGRID) [PMID 26496610].
AFF1 is in a complex with AFF4 (CORUM) [PMID 20159561]; CBX8 (CORUM) [PMID 15856011]; CCNT1 (CORUM) [PMID 20159561]; CCNT2 (CORUM) [PMID 20159561]; CDK9 (CORUM) [PMID 20159561]; EAF1 (CORUM) [PMID 20159561]; ELL (CORUM) [PMID 20159561]; ELL2 (CORUM) [PMID 20159561]; ELL3 (CORUM) [PMID 20159561]; MLLT1 (CORUM) [PMID 15856011, 20159561]; MLLT3 (CORUM) [PMID 20159561].